Organism: Homo sapiens
Source: singleCellBase
Tissue: Blood

Markers, PMID 29551301 (3):
CHAT, ISL, TUJ1

Markers, PMID 29551301 (2):
PAX6, TUJ1

Markers, PMID 29551301 (2):
- HES1 (hes family bHLH transcription factor 1)
- TUJ1

Markers, PMID 29551301 (2):
TUJ1, SOX2

Markers, PMID 29551301 (3):
- GAD2 (glutamate decarboxylase 2)
- GAD1 (glutamate decarboxylase 1)
- TUJ1

Markers, PMID 29551301 (4):
ARX, FOXA2, SHH, TUJ1

Markers, PMID 29551301 (5):
IGFBP3, SLC1A3, ALDH1L1, TUJ1, GATA6

Markers, PMID 29551301 (4):
HES1, ID3, SOX2, TUJ1

Markers, PMID 32070421 (1):
XK

Markers, PMID 32070421 (1):
- XK (X-linked Kx blood group antigen, Kell and VPS13A binding protein)

Markers, PMID 32070421 (1):
XK

Markers, PMID 32070421 (4):
NES, OTX1, PAX6, SOX2

Markers, PMID 32070421 (4):
CLO2A1, IGFBP5, NKX3-2, SOX9

Markers, PMID 32070421 (4):
COL1A1, COL5A1, COL6A1, PRRX1

Cell type: Neural cells, Blood
Subtypes: Motor neurons; Neuronal progenitors; Gliogenic progenitors; Interneuron; Floor plate; Early gliogenic; Chondroprogenitor cells; Neurogenic cells; Chondrogenic cells; Mesenchyme
Papers: Dissecting the Functional Consequences of De Novo DNA Methylation Dynamics in Human Motor Neuron Differentiation and Physiology | Prospective isolation of chondroprogenitors from Human iPSCs based on cell surface markers identified using a CRISPR-Cas9- generated reporter
